Organism: Macaca mulatta
Source: Gene Ontology annotations
Aspect: biological process
Evidence codes: IEA electronic annotation

Genes annotated directly (2):
- NODAL (nodal growth differentiation factor): involved in, IEA
- ZFP36L1 (ZFP36 ring finger protein like 1): involved in, IEA

GO term: mesendoderm development
The process whose specific outcome is the progression of the mesendoderm over time, from its formation to the mature structure. In animal embryos, mesendoderm development gives rise to both mesoderm and endoderm tissues.
Identifier: GO:0048382
Parent terms: is a anatomical structure development; part of endoderm development; part of mesoderm development
